Set: PGD1
Species: Saccharomyces cerevisiae
Database: YeastEnrichr library PPI Hubs BioGRID 2018
Set type: interaction partners of the named gene

Genes (73):
- ALR1 (Mg(2+) transporter ALR1)
- AME1 (Ame1p)
- ARR1 (Arr1p)
- ATG17 (protein kinase regulatory subunit ATG17)
- BDF1 (chromatin-binding protein BDF1)
- BNR1 (formin BNR1)
- CCR4 (CCR4-NOT core exoribonuclease subunit CCR4)
- CIK1 (Cik1p)
- clpB
- CRM1 (exportin CRM1)
- CSE2 (Cse2p)
- CYC8 (transcription regulator CYC8)
- DAD1 (Dad1p)
- DAD2 (Dad2p)
- DHH1 (DExD/H-box ATP-dependent RNA helicase DHH1)
- ERP3 (Erp3p)
- FMP32 (Fmp32p)
- GAL11 (Gal11p)
- GAL4 (galactose-responsive transcription factor GAL4)
- GCN4 (amino acid starvation-responsive transcription factor GCN4)
- GRR1 (SCF ubiquitin ligase complex subunit GRR1)
- GYP5 (GTPase-activating protein GYP5)
- HDA2 (Hda2p)
- HEK2 (Hek2p)
- HSK3 (Hsk3p)
- HYP2 (translation elongation factor eIF-5A)
- IRC3 (double-stranded DNA-dependent ATPase)
- KIN3 (serine/threonine protein kinase KIN3)
- LAM4 (Lam4p)
- MED1 (Med1p)
- MED2 (Med2p)
- MED4 (Med4p)
- MED6 (mediator complex subunit MED6)
- MED7 (mediator complex subunit MED7)
- MED8 (RNA polymerase II mediator complex subunit MED8)
- MOT1 (DNA-binding ATPase)
- MPT5 (Mpt5p)
- MSH5 (MutS family protein MSH5)
- MUM2 (Mum2p)
- NHP6A (high-mobility group nucleosome-binding protein)
- NHP6B (high-mobility group nucleosome-binding protein)
- NKP2 (Nkp2p)
- NNF1 (MIND complex subunit NNF1)
- NOP53 (Nop53p)
- NOT5 (CCR4-NOT core subunit NOT5)
- NUT1 (Nut1p)
- NUT2 (mediator complex subunit NUT2)
- PHO85 (cyclin-dependent serine/threonine-protein kinase PHO85)
- RAD26 (DNA-dependent ATPase RAD26)
- RGR1 (Rgr1p)
- RNQ1 (prion domain-containing protein RNQ1)
- ROX3 (Rox3p)
- RPB3 (DNA-directed RNA polymerase II core subunit RPB3)
- RPT5 (proteasome regulatory particle base subunit RPT5)
- SIN4 (Sin4p)
- SNF7 (ESCRT-III subunit protein SNF7)
- SOH1 (mediator complex subunit SOH1)
- SPC24 (kinetochore-associated Ndc80 complex subunit SPC24)
- SPC72 (gamma-tubulin complex subunit SPC72)
- SRB2 (Srb2p)
- SRB4 (Srb4p)
- SRB5 (Srb5p)
- SRB6 (Srb6p)
- SRB7 (Srb7p)
- SRB8 (Srb8p)
- SSN3 (cyclin-dependent serine/threonine protein kinase SSN3)
- STP22 (ubiquitin-binding ESCRT-I subunit protein STP22)
- STV1 (H(+)-transporting V0 sector ATPase subunit a)
- TAF10 (Taf10p)
- TAF14 (TATA-binding protein-associated factor TAF14)
- TUP1 (chromatin-silencing transcriptional regulator TUP1)
- VPS41 (Vps41p)
- VTS1 (Vts1p)
